HIV-1 elongation complex formation in the absence of HIV-1 Tat
Homo sapiens, Enrichr library BioPlanet 2019

Set type: genes taking part in a curated pathway
Resource: https://tripod.nih.gov/bioplanet/

Genes (17):
- GTF2H1 (general transcription factor IIH subunit 1)
- CCNT1 (cyclin T1)
- ELOA (elongin A)
- CDK9 (cyclin dependent kinase 9)
- CTDP1 (CTD phosphatase 1)
- TCEA1 (transcription elongation factor A1)
- SUPT16H (SPT16 homolog, facilitates chromatin remodeling subunit)
- GTF2H2 (general transcription factor IIH subunit 2)
- ERCC3 (ERCC excision repair 3, TFIIH core complex helicase subunit)
- NCBP2 (nuclear cap binding protein subunit 2)
- GTF2H3 (general transcription factor IIH subunit 3)
- GTF2H4 (general transcription factor IIH subunit 4)
- CCNT2 (cyclin T2)
- ERCC2 (ERCC excision repair 2, TFIIH core complex helicase subunit)
- SSRP1 (structure specific recognition protein 1)
- NCBP1 (nuclear cap binding protein subunit 1)
- ELL (elongation factor for RNA polymerase II)
